# Intellectual disability

Organism: Homo sapiens
Source: Enrichr library Jensen DISEASES
Set type: genes associated with a disease
Resource: http://diseases.jensenlab.org/

Genes (296):
ACSL4, ACTB, ACTG1, ADAT3, ADNP, AFF2, AFG2A, AHDC1, AIFM1, ALDH18A1, ALDH3A2, ANK3, ANKRD11, AP1S1, AP1S2, ARHGEF6, ARID1A, ARID1B, ARL6, ARX, ASNS, ASPM, ATP6AP2, ATP8A2, ATR,
ATRX, AUTS2, BBS1, BBS10, BBS12, BBS2, BBS4, BBS5, BBS7, BBS9, BCAP31, BCL11A, BRAF, BRF1, BRWD3, C12orf57, C2CD3, CA8, CACNA1B, CACNG2, CAMTA1, CASK, CC2D1A, CCBE1, CCDC22,
CDC42, CDH15, CDK5RAP2, CDKL5, CEP135, CEP152, CEP290, CEP63, CERT1, CHAMP1, CKAP2L, CLIC2, CLN8, CNNM2, COG6, CPAP, CRADD, CRBN, CTCF, CTNNB1, CUL4B, DCHS1, DCPS, DDX3X, DEAF1,
DLG3, DNA2, DNMT3A, DOCK8, DPH1, DPP6, DYNC1H1, DYRK1A, EDC3, EEF1A2, EFTUD2, EHMT1, ELOVL4, EML1, EPB41L1, ERCC6, EXT2, EYA1, FAR1, FAT4, FBXO31, FGFR1, FGFR2, FMN2, FMR1,
FOXG1, FOXP1, FRMD4A, FTSJ1, GATAD2B, GMPPA, GNB1, GPR88, GPT2, GRIA3, GRIK2, GRIN1, GRIN2B, HCFC1, HDAC4, HDAC8, HERC2, HNMT, HNRNPK, HPD, HSD17B10, HUWE1, IGBP1, IL1RAPL1, INPP5E,
IQSEC2, IRX5, KAT6A, KCNE5, KCNH1, KCNJ10, KCNK9, KCNQ2, KDM5C, KDM6A, KIF1A, KIF7, KIRREL3, KMT2D, KNL1, KPTN, KRAS, L1CAM, LARP7, LINS1, LMAN2L, MAF, MAGEL2, MAN1B1, MAOA,
MAP2K1, MAP2K2, MAPK10, MBD5, MCPH1, MECP2, MED12, MED13L, MED23, MED25, MEF2C, METTL23, MID2, MKKS, MKS1, MTOR, MYT1L, NANS, NDST1, NEXMIF, NIN, NIPBL, NONO, NSDHL, NSUN2,
OPHN1, PACS1, PAK3, PAX1, PCDH19, PGAP1, PGAP2, PGAP3, PHF6, PHF8, PIGG, PIGL, PIGO, PIGV, PIGW, PIGY, PMPCA, PNKP, PNPLA6, POGZ, PPP1R15B, PPP2R1A, PPP2R5D, PQBP1, PRPS1,
PRSS12, PTDSS1, PURA, RAB39B, RAB3GAP2, RAB40AL, RAD21, RBBP8, RBM28, RBMX, RNF125, RPS6KA3, RSPRY1, SATB2, SCN8A, SCYL1, SEPSECS, SETBP1, SETD2, SHROOM4, SLC1A4, SLC2A1, SLC35A3, SLC6A17, SLC6A8,
SLC9A6, SMARCA2, SMARCA4, SMARCB1, SMARCE1, SMC1A, SMC3, SMS, SNAP25, SNRPB, SNX14, SOBP, SOX11, SOX3, SOX5, SPTAN1, SRD5A3, SRPX2, ST3GAL3, ST3GAL5, STIL, STXBP1, SYNGAP1, SYP, TAF1,
TAF2, TAT, TBC1D24, TBCE, TBL1XR1, TCF4, TDP2, TECR, THOC2, THOC6, TMCO1, TMEM240, TMEM67, TRAIP, TRAPPC9, TRIM32, TRMT10A, TSPAN7, TTC21B, TTC8, TUBGCP4, TUSC3, UBE2A, UBE3B, UPF3B,
USP9X, VLDLR, VPS53, VWA3B, WASHC4, WASHC5, WDPCP, WDR62, WDR73, WDR81, ZBTB16, ZBTB18, ZBTB20, ZC4H2, ZDHHC15, ZDHHC9, ZEB2, ZMYND11, ZNF335, ZNF711, ZNF81
